Phenotype: Profound hearing impairment
Species: Homo sapiens
Database: Human Phenotype Ontology gene annotations
Description: A profound (essentially complete) form of hearing impairment (over 80 dB) in which speech is inaudible, even when spoken loudly.
Identifier: HP:0012715
Parent terms: is a Hearing impairment
Child terms with annotated genes: Profound sensorineural hearing impairment (12)

Genes with this phenotype in their diseases (3):
- RBMX (RNA binding motif protein X-linked): Severe X-linked intellectual disability, Gustavson type (ORPHA:3078, very frequent)
- EPS8 (EGFR pathway substrate 8, signaling adaptor): autosomal recessive nonsyndromic hearing loss 102 (OMIM:615974)
- YARS1 (tyrosyl-tRNA synthetase 1): neurologic, endocrine, and pancreatic disease, multisystem, infantile-onset 2 (OMIM:619418, 1/1)

Further genes annotated to more specific terms (12):
CIB2, FGF3, GPSM2, KARS1, KCNE1, KCNQ1, MYO15A, NEUROG1, PMP22, PRPS1, RDX, SLC12A2
